# pronephric distal tubule development

Organism: Danio rerio
Source: Gene Ontology annotations
Aspect: biological process
Evidence codes: IGI genetic interaction; IMP mutant phenotype

The process whose specific outcome is the progression of the pronephric distal tubule over time, from its formation to the mature structure. A pronephric nephron tubule is an epithelial tube that is part of the pronephros.

Genes annotated directly (3):
- emx1 (empty spiracles homeobox 1): acts upstream of or within, IGI with mecom PMID:30575756; IGI with tbx2b PMID:30575756; IMP PMID:30575756
- irx3b (iroquois homeobox 3b): acts upstream of or within, IMP PMID:30394875
- osr1 (odd-skipped related transcription factor 1): involved in, IMP PMID:18787069

Further genes annotated to more specific terms (1):
efhc2

Identifier: GO:0035777
Parent terms: is a pronephric nephron tubule development; is a distal tubule development
Child terms with annotated genes: pronephric distal tubule morphogenesis (1)
